# CAMKK1

Organism: Homo sapiens
Source: Harmonizome dataset KEA Substrates of Kinases
Set type: kinase
Association: substrate-kinase associations from low-throughput or high-throughput phosphoproteomics data
Measurement: association by data aggregation

calcium/calmodulin-dependent protein kinase kinase 1, alpha. The product of this gene belongs to the Serine/Threonine protein kinase family, and to the Ca(2+)/calmodulin-dependent protein kinase subfamily. This protein plays a role in the calcium/calmodulin-dependent (CaM) kinase cascade. Three transcript variants encoding two distinct isoforms have been identified for this gene. [provided by RefSeq, Jul 2008] (NCBI Entrez Gene Database, 84254)

Genes (9):
AKT1, BRSK1, CAMK1, CAMK1D, CAMK4, PASK, PRKAA1, PRKAA2, SGK1

Link: http://www.ncbi.nlm.nih.gov/gene/84254
